Vehicle Emissions
Homo sapiens, Harmonizome dataset CTD Gene-Chemical Interactions

Link: http://ctdbase.org/detail.go?type=chem&acc=D001335
Set type: chemical
Association: gene-chemical associations by manual literature curation
Measurement: association by literature curation

Genes (167):
ACTB, AGER, AGT, AHR, AIF1, AKT1, ALB, ANXA1, ANXA5, ANXA6, APOE, AR, ATF4, ATP5F1A, BAX, BCL2, BCL2L1, BPIFA1, C3, CASP3, CAT, CCL11, CCL17, CCL18, CCL2,
CCL20, CCL22, CCL3, CCL5, CCL7, CCR2, CCR6, CCT6A, CD80, CD86, CDH5, CDKN1A, CDX2, CEBPB, CFH, CHEK1, CHEK2, CLCA1, CRP, CSF2, CTTN, CX3CL1, CXCL1, CXCL10, CXCL2,
CXCL8, CYBB, CYP11A1, CYP17A1, CYP1A1, CYP1A2, CYP1B1, DDX39B, DNAJC7, DYNC1I2, EDN1, EEF2, EIF5, EP300, ETFB, F12, F2RL1, F7, F8, FABP3, FGA, FOSL1, FSHB, GCLC, GCLM,
GP1BA, GSR, GSTM1, GSTP1, H2AC11, H3-3A, HDAC1, HMOX1, HNRNPA2B1, HRAS, HRG, HSF1, ICAM1, IFNG, IGHE, IL10, IL12A, IL12B, IL13, IL18, IL1B, IL4, IL5, IL6, IRF3,
IRX5, JUND, KDR, LHB, LMNA, LMNB2, MAPK1, MAPK3, MAPK8, MDM2, MME, MMP1, MMP2, MMP9, MUC5AC, NFE2L2, NFKB1, NFKBIA, NME1, NOS2, NOX4, NQO1, OLR1, PCNA, PGAM1,
PGR, PHGDH, PIGR, PIM1, PLCB3, POU5F1, PPIB, PRDX6, PRPF4, PTGS2, RELA, RNASE3, RUVBL2, S100A8, S100A9, SEC14L3, SFTPA1, SFTPA2, SOD2, STAR, STAT3, TAC1, TACR1, TGFB1, TGM1,
TGM2, TIMP2, TJP1, TLR3, TMEM150C, TNF, TP53, TRPA1, TRPV4, TSLP, TTR, TXN, UGDH, VCAM1, VDAC2, VPS18, WFDC2
